ENGASE
Homo sapiens, Harmonizome dataset Pathway Commons Protein-Protein Interactions

endo-beta-N-acetylglucosaminidase. This gene encodes a cytosolic enzyme which catalyzes the hydrolysis of peptides and proteins with mannose modifications to produce free oligosaccharides. [provided by RefSeq, Feb 2012] (NCBI Entrez Gene Database, 64772)

Link: http://www.ncbi.nlm.nih.gov/gene/64772
Set type: interacting protein
Association: protein-protein associations from low-throughput or high-throughput protein-protein interaction data
Measurement: association by data aggregation

Genes (26):
- ACSL3 (acyl-CoA synthetase long chain family member 3)
- AP2A1 (adaptor related protein complex 2 subunit alpha 1)
- AP2A2 (adaptor related protein complex 2 subunit alpha 2)
- AP2B1 (adaptor related protein complex 2 subunit beta 1)
- AP2M1 (adaptor related protein complex 2 subunit mu 1)
- CDC37 (cell division cycle 37, HSP90 cochaperone)
- COXFA4 (cytochrome c oxidase associated subunit FA4)
- DNAJA2 (DnaJ heat shock protein family (Hsp40) member A2)
- EGFR (epidermal growth factor receptor)
- ERBB2 (erb-b2 receptor tyrosine kinase 2)
- ERRFI1 (ERBB receptor feedback inhibitor 1)
- GRB2 (growth factor receptor bound protein 2)
- HACL2 (2-hydroxyacyl-CoA lyase 2)
- HSP90AA1 (heat shock protein 90 alpha family class A member 1)
- HSP90AB1 (heat shock protein 90 alpha family class B member 1)
- HSPA5 (heat shock protein family A (Hsp70) member 5)
- NQO2 (N-ribosyldihydronicotinamide:quinone dehydrogenase 2)
- SHC1 (SHC adaptor protein 1)
- SLC25A3 (solute carrier family 25 member 3)
- SSR1 (signal sequence receptor subunit 1)
- TUBA4A (tubulin alpha 4a)
- TUFM (Tu translation elongation factor, mitochondrial)
- UBASH3B (ubiquitin associated and SH3 domain containing B)
- UBC (ubiquitin C)
- YWHAQ (tyrosine 3-monooxygenase/tryptophan 5-monooxygenase activation protein theta)
- ZP3 (zona pellucida glycoprotein 3)
